NONHSAG003915
Homo sapiens, miEAA, NPInter mature

microRNAs (5):
- hsa-miR-330-3p
- hsa-miR-339-5p
- hsa-miR-331-3p
- hsa-miR-1249-3p
- hsa-miR-615-3p
